Compounds and their targets, Probes & Drugs
Organism: Homo sapiens
Each line gives the genes, then the name.

NOD1 (cellular pActivity 5.24); NOD2 (cellular pActivity 5.19) -> NOD-IN-1
NOD2 (agonist; cellular pActivity 6.69); NLRP1 (agonist) -> muramyl dipeptide
NOD2 (biochemical pActivity 5.37) -> PD229294
NOD2 (biochemical pActivity 6.4); NOD1 (cellular pActivity 6.4) -> GSK717
NOD2 (biochemical pActivity 6.7; cellular pActivity 7.04) -> muramyl dipeptide
NOD2 (cellular pActivity 5.28); NOD1 (cellular pActivity 4.55) -> NOD2 antagonist 1
NOD2 (modulator) -> Inarigivir soproxil
NONO (inhibitor) -> (R)-SKBG-1
NORA (biochemical pActivity 4.54) -> PD196280
NOS1 (binding agent) -> ZZL-7
NOS1 (biochemical pActivity 10.07); NOS3 (biochemical pActivity 5.57); NOS2 (biochemical pActivity 5.05) -> PD005248
NOS1 (biochemical pActivity 4.11); NOS2 (cellular pActivity 4.6) -> Diaminobenzimidazole
NOS1 (biochemical pActivity 4.14); AMPC (biochemical pActivity 4.9); METAP2 (cellular pActivity 4.43) -> PD182503
NOS1 (biochemical pActivity 4.2); NOS2 (biochemical pActivity 6.14) -> PD005363
NOS1 (biochemical pActivity 4.23) -> PD182523
NOS1 (biochemical pActivity 4.24); NOS2 (biochemical pActivity 5.17) -> PD178087
NOS1 (biochemical pActivity 4.36) -> PD182116
NOS1 (biochemical pActivity 4.43) -> PD182611
NOS1 (biochemical pActivity 4.66); DYRK1A (cellular pActivity 3.75) -> PD182872
NOS1 (biochemical pActivity 4.76); NOS2 (biochemical pActivity 4.99) -> PD182570
NOS1 (biochemical pActivity 4.77) -> PD182233
NOS1 (biochemical pActivity 4.85) -> PD183079
NOS1 (biochemical pActivity 4.92); NOS2 (biochemical pActivity 7.57) -> PD082692
NOS1 (biochemical pActivity 4.97); NOS3 (biochemical pActivity 4.78); NOS2 (biochemical pActivity 5.39) -> PD217013
NOS1 (biochemical pActivity 5.0) -> PD185684
NOS1 (biochemical pActivity 5.0); NOS2 (biochemical pActivity 4.85; cellular pActivity 4.6); NOS3 (biochemical pActivity 5.23) -> PD178384
NOS1 (biochemical pActivity 5.0); NOS3 (biochemical pActivity 4.0); NOS2 (biochemical pActivity 4.3) -> PD179228
NOS1 (biochemical pActivity 5.01); NOS2 (biochemical pActivity 5.82) -> PD182275
NOS1 (biochemical pActivity 5.11); NOS2 (biochemical pActivity 6.89) -> PD004566
NOS1 (biochemical pActivity 5.15); NOS2 (biochemical pActivity 5.92); NOS3 (biochemical pActivity 4.3) -> PD178297
NOS1 (biochemical pActivity 5.2) -> PD183140
NOS1 (biochemical pActivity 5.21); NOS2 (biochemical pActivity 6.01); NOS3 (biochemical pActivity 4.31) -> PD180828
NOS1 (biochemical pActivity 5.3); NOS3 (biochemical pActivity 4.0); NOS2 (biochemical pActivity 4.92) -> PD181962
NOS1 (biochemical pActivity 5.34); NOS3 (biochemical pActivity 4.92); NOS2 (biochemical pActivity 4.01) -> PD178828
NOS1 (biochemical pActivity 5.37) -> EUSYNSTYELAMIDE B
NOS1 (biochemical pActivity 5.37); METAP2 (cellular pActivity 5.96); DYRK1A (cellular pActivity 4.42) -> PD182848
NOS1 (biochemical pActivity 5.38) -> PD183094
NOS1 (biochemical pActivity 5.4) -> LTA
NOS1 (biochemical pActivity 5.47); NOS2 (biochemical pActivity 6.05) -> PD177716
NOS1 (biochemical pActivity 5.5); NOS2 (biochemical pActivity 5.54); NOS3 (biochemical pActivity 5.15) -> [1,3]Thiazinan-(2E)-ylideneamine
